Organism: Homo sapiens
Source: Harmonizome dataset WikiPathways Pathways 2024
Set type: pathway
Association: protein-pathway associations from curated pathways
Measurement: association by literature curation

Genes (140):
- HNF1B (HNF1 homeobox B)
- TRIM5 (tripartite motif containing 5)
- RAB38 (RAB38, member RAS oncogene family)
- FOXA2 (forkhead box A2)
- PAX9 (paired box 9)
- FOXO1 (forkhead box O1)
- POU5F1 (POU class 5 homeobox 1)
- PAX3 (paired box 3)
- PABPC1 (poly(A) binding protein cytoplasmic 1)
- WNT3 (Wnt family member 3)
- CER1 (cerberus 1, DAN family BMP antagonist)
- ZIC5 (Zic family zinc finger 5)
- CAND1 (cullin associated and neddylation dissociated 1)
- DNMT3B (DNA methyltransferase 3 beta)
- CUL4B (cullin 4B)
- EZH2 (enhancer of zeste 2 polycomb repressive complex 2 subunit)
- LAMC1 (laminin subunit gamma 1)
- EMSY (EMSY transcriptional repressor, BRCA2 interacting)
- LEF1 (lymphoid enhancer binding factor 1)
- ACACA (acetyl-CoA carboxylase alpha)
- KDM4A (lysine demethylase 4A)
- PARP8 (poly(ADP-ribose) polymerase family member 8)
- FOXN3 (forkhead box N3)
- SOX17 (SRY-box transcription factor 17)
- TNRC6C (trinucleotide repeat containing adaptor 6C)
- NR3C1 (nuclear receptor subfamily 3 group C member 1)
- NANOG (Nanog homeobox)
- CTR9 (CTR9 component of Paf1/RNA polymerase II complex)
- TCF7L1 (transcription factor 7 like 1)
- PAF1 (PAF1 component of Paf1/RNA polymerase II complex)
- HOXC11 (homeobox C11)
- JARID2 (jumonji and AT-rich interaction domain containing 2)
- OTX2 (orthodenticle homeobox 2)
- PBX1 (PBX homeobox 1)
- GRHL2 (grainyhead like transcription factor 2)
- MBTD1 (mbt domain containing 1)
- MAP2K3 (mitogen-activated protein kinase kinase 3)
- TAF4B (TATA-box binding protein associated factor 4b)
- GATA4 (GATA binding protein 4)
- SP4 (Sp4 transcription factor)
- PLCH1 (phospholipase C eta 1)
- HOXA1 (homeobox A1)
- DUSP2 (dual specificity phosphatase 2)
- MTF2 (metal response element binding transcription factor 2)
- NCAPG2 (non-SMC condensin II complex subunit G2)
- NAA15 (N-alpha-acetyltransferase 15, NatA auxiliary subunit)
- ASCC3 (activating signal cointegrator 1 complex subunit 3)
- SMAD3 (SMAD family member 3)
- NABP2 (nucleic acid binding protein 2)
- EOMES (eomesodermin)
- TRIM71 (tripartite motif containing 71)
- VAV3 (vav guanine nucleotide exchange factor 3)
- TOX3 (TOX high mobility group box family member 3)
- HHEX (hematopoietically expressed homeobox)
- RGS10 (regulator of G protein signaling 10)
- SOX7 (SRY-box transcription factor 7)
- GATA6 (GATA binding protein 6)
- BMPR1A (bone morphogenetic protein receptor type 1A)
- LEO1 (LEO1 component of Paf1/RNA polymerase II complex)
- RARG (retinoic acid receptor gamma)
- UBR5 (ubiquitin protein ligase E3 component n-recognin 5)
- TBX21 (T-box transcription factor 21)
- TRERF1 (transcriptional regulating factor 1)
- LHX1 (LIM homeobox 1)
- AEBP2 (AE binding protein 2)
- PRDM14 (PR/SET domain 14)
- TCEAL2 (transcription elongation factor A like 2)
- C1QBP (complement C1q binding protein)
- FOXA1 (forkhead box A1)
- ZBTB17 (zinc finger and BTB domain containing 17)
- WDFY2 (WD repeat and FYVE domain containing 2)
- SFMBT1 (Scm like with four mbt domains 1)
- ZFHX4 (zinc finger homeobox 4)
- GDF3 (growth differentiation factor 3)
- TOX (thymocyte selection associated high mobility group box)
- NLK (nemo like kinase)
- SMAD2 (SMAD family member 2)
- ELK4 (ETS transcription factor ELK4)
- CRTC1 (CREB regulated transcription coactivator 1)
- MAD2L2 (mitotic arrest deficient 2 like 2)
- CDYL (chromodomain Y like)
- SOX2 (SRY-box transcription factor 2)
- TET1 (tet methylcytosine dioxygenase 1)
- SOX21 (SRY-box transcription factor 21)
- WWC1 (WW and C2 domain containing 1)
- DIP2A (DIP2 acetate--CoA ligase A)
- NOTCH1 (notch receptor 1)
- EXT1 (exostosin glycosyltransferase 1)
- BMP7 (bone morphogenetic protein 7)
- DAB2 (DAB adaptor protein 2)
- PBX3 (PBX homeobox 3)
- SESN1 (sestrin 1)
- SMAD4 (SMAD family member 4)
- ZNF462 (zinc finger protein 462)
- GLI2 (GLI family zinc finger 2)
- NKX2-1 (NK2 homeobox 1)
- ZNF281 (zinc finger protein 281)
- BTAF1 (B-TFIID TATA-box binding protein associated factor 1)
- CDC73 (cell division cycle 73)
- DDAH1 (dimethylarginine dimethylaminohydrolase 1)
- TAF5 (TATA-box binding protein associated factor 5)
- NME1 (NME/NM23 nucleoside diphosphate kinase 1)
- BPTF (bromodomain PHD finger transcription factor)
- SFRP1 (secreted frizzled related protein 1)
- ELP4 (elongator acetyltransferase complex subunit 4)
- SLC2A12 (solute carrier family 2 member 12)
- FOXH1 (forkhead box H1)
- DUSP5 (dual specificity phosphatase 5)
- PTHLH (parathyroid hormone like hormone)
- STAT1 (signal transducer and activator of transcription 1)
- DKK1 (dickkopf Wnt signaling pathway inhibitor 1)
- WDHD1 (WD repeat and HMG-box DNA binding protein 1)
- BCORL1 (BCL6 corepressor like 1)
- NODAL (nodal growth differentiation factor)
- ONECUT1 (one cut homeobox 1)
- TCF7 (transcription factor 7)
- PHF6 (PHD finger protein 6)
- HPRT1 (hypoxanthine phosphoribosyltransferase 1)
- TCF4 (transcription factor 4)
- ELAVL1 (ELAV like RNA binding protein 1)
- TGFB1 (transforming growth factor beta 1)
- RTF1 (RTF1 homolog, Paf1/RNA polymerase II complex component)
- MIXL1 (Mix paired-like homeobox)
- APC (APC regulator of Wnt signaling pathway)
- CEP250 (centrosomal protein 250)
- ATP8B2 (ATPase phospholipid transporting 8B2)
- LRPPRC (leucine rich pentatricopeptide repeat containing)
- CTNNB1 (catenin beta 1)
- CTBP2 (C-terminal binding protein 2)
- NOG (noggin)
- PIAS1 (protein inhibitor of activated STAT 1)
- APP (amyloid beta precursor protein)
- ZIC3 (Zic family zinc finger 3)
- WNT8A (Wnt family member 8A)
- DUSP4 (dual specificity phosphatase 4)
- EPB41L5 (erythrocyte membrane protein band 4.1 like 5)
- RFX7 (regulatory factor X7)
- AHDC1 (AT-hook DNA binding motif containing 1)
- CEBPZ (CCAAT enhancer binding protein zeta)
- SIAH2 (siah E3 ubiquitin protein ligase 2)

Gene list: Endoderm differentiation
Link: https://www.wikipathways.org/pathways/WP2853.html
